Organism: Rattus norvegicus
Source: Rat Genome Database disease ontology annotations
Evidence codes: ISO sequence orthology

Genes annotated directly (2):
- Col2a1 (collagen type II alpha 1 chain): ISO from CTD PMID:11812423; ISO PMID:11812423; ISO PMID:8317498
- Vcan (versican): ISO from CTD; ISO from OMIM; ISO PMID:16877430; 1 more

Disease: Hyaloideoretinal Degeneration of Wagner
Identifier: DOID:9005830
Synonyms: Erosive vitreoretinopathy; ERVR; VCAN-related Vitreoretinopathy; Wagner Disease; Wagner Syndrome; Wagner Syndrome 1
Parent terms: is a retinal degeneration
